Type II Mucolipidosis
Homo sapiens, DisGeNET, all sources

UMLS: C0020725
Class: Disease or Syndrome

Score 0.3 or more (2):
- GNPTAB (N-acetylglucosamine-1-phosphate transferase subunits alpha and beta)
- MCOLN1 (mucolipin TRP cation channel 1)

Score below 0.1, mostly text-mined (41):
- IL6 (interleukin 6)
- GNPTG (N-acetylglucosamine-1-phosphate transferase subunit gamma)
- FLG (filaggrin)
- CALCR (calcitonin receptor)
- CALR (calreticulin)
- IL6R (interleukin 6 receptor)
- SLC6A8 (solute carrier family 6 member 8)
- TNF (tumor necrosis factor)
- OGA (O-GlcNAcase)
- APRT (adenine phosphoribosyltransferase)
- ENTPD1 (ectonucleoside triphosphate diphosphohydrolase 1)
- CTSD (cathepsin D)
- CTSK (cathepsin K)
- CTSL (cathepsin L)
- GADD45A (growth arrest and DNA damage inducible alpha)
- NQO1 (NAD(P)H quinone dehydrogenase 1)
- DPAGT1 (dolichyl-phosphate N-acetylglucosaminephosphotransferase 1)
- GNAS (GNAS complex locus)
- CXCL2 (C-X-C motif chemokine ligand 2)
- GUSB (glucuronidase beta)
- IDUA (alpha-L-iduronidase)
- IGF2R (insulin like growth factor 2 receptor)
- IL1B (interleukin 1 beta)
- LIF (LIF interleukin 6 family cytokine)
- LMNA (lamin A/C)
- MFAP1 (microfibril associated protein 1)
- NPPB (natriuretic peptide B)
- PIM1 (Pim-1 proto-oncogene, serine/threonine kinase)
- PLAT (plasminogen activator, tissue type)
- PLCD1 (phospholipase C delta 1)
- PLCG1 (phospholipase C gamma 1)
- RYR2 (ryanodine receptor 2)
- CCL2 (C-C motif chemokine ligand 2)
- SLC6A3 (solute carrier family 6 member 3)
- SLN (sarcolipin)
- ST2 (suppression of tumorigenicity 2)
- MBTPS1 (membrane bound transcription factor peptidase, site 1)
- IL22 (interleukin 22)
- DSCAML1 (DS cell adhesion molecule like 1)
- WDR26 (WD repeat domain 26)
- IL23R (interleukin 23 receptor)
